MP_AUDIOGENIC_SEIZURES
Mus musculus, MSigDB 2026.2.Mm, Mammalian Phenotype Ontology

a reflex seizure triggered by loud noises

Exact source: MP:0001496

Members (23):
Adgrv1, Agpat1, Cntn5, Eef1d, Elfn2, Elp1, Fmr1, Fyn, Gabbr1, Gng3, Hnrnph2, Kcnc1, Lgi1, Mbp, Pah, Prrt2, Scamp5, Senp2, Syngap1, Tecta, Thrb, Tpp1, Ube3a
